Organism: Homo sapiens
Source: Harmonizome dataset GeneRIF Biological Term Annotations
Set type: biological term
Association: gene-biological term associations from literature-supported statements describing functions of genes
Measurement: association by literature curation

Genes (9):
ABCA1 APOA1 CISD1 KDM1A SCARB1 SCP2 SLC28A3 STARD3 STARD3NL

Gene list: acceptors
